PMC6547541-13059 2019 1713 MOESM2 ESM.xlsx-Clo DN-Unnamed 9
Homo sapiens, Enrichr library Rummagene signatures

Study: PMC6547541
Set type: gene sets mined from supplementary tables of open-access papers
Resource: https://rummagene.com/

Labelled down (391):
SYVN1, SEC24B, MCCC2, SRRD, MLXIP, DMKN, MAD1L1, CTIF, NOP14, NIPAL2, IL17RE, OCEL1, AKAP8, OR2A7, RABEP2, CARM1, TMEM82, SLC31A1, DDX49, FBP1, VARS2, NOM1, DENND2B, CIAPIN1, APOBEC3D,
RPL22L1, PIP5K1C, TMEM63B, PTPA, TCERG1, TBCD, MBTD1, ANKS6, ZNF609, BRAT1, USP42, IRAK1, H2AC8, NADK, PDSS2, ZNF384, SCYL1, RIPOR1, HAMP, EXOSC5, ZBTB7A, GOLIM4, TP53INP1, OGFR, SLC25A16,
ALDH2, SLC66A2, INTS11, TTC38, LTBR, FBLN5, CHEK2, TAF1C, TXNRD2, MBD2, PGPEP1, CIC, CSNK1G2, SLC2A8, PPP1R16A, RBPJ, WIPF2, KBTBD12, RAPGEF1, CAMK1, ADAT3, MED25, GSTM5, NCOA2, ATP13A1,
DGAT1, INTS1, JOSD1, SPRY1, NCAPD2, HMGXB3, MUC3B, MAP2K3, PIGO, CRIP3, HEXD, CC2D1A, NOXA1, ERF, RPS6KB2, TRIM8, ATAD3C, HES6, SHPK, JMJD8, GSTA1, APOBEC3B, H1-0, IRF7, MKNK2,
FMO5, SNRPA, DPP9, RANBP10, MUC3A, STIM1, HIRA, RFT1, FYRD1, H1-2, SLC25A15, ZNF326, MCM3AP, PHRF1, PBX1, CLASRP, DHX34, CROCC, NACC1, ZFHX3, ZNF629, MRPS16, PTDSS2, PPRC1, KLHL18,
ITPRID2, SELENOO, NME2P1, IREB2, PMM2, CTNND1, ZC3H7B, PCSK7, ZNF524, MTR, GFUS, APOBEC3G, FAM89A, NME1-NME2, SLC22A25, MLLT1, MPP7, POLD1, ORC1, GANAB, TTLL5, ATP2B4, TLNRD1, GATC, ATAD3B,
CAMK1D, BCAR1, KLC4, CCDC120, CDC34, SETMAR, SETD1B, ASL, DDX11, MAGOH, GSTA2, RNPEPL1, LANCL2, TBC1D13, MON1B, ZNF710, CSRP1, OSBPL7, SLC22A9, FAM3A, MBD6, RASL11A, TTC23, ZNF768, BAX,
TAF1D, POLR3H, GSTA5, MCAT, HM13, HNRNPUL1, MUC4, NME2, AGBL5, ATF7, ZNF598, ZBTB16, SCRIB, CES2, GSTM1, KHSRP, SPAG9, SARS2, SEMA4G, CRAT, MYBBP1A, GAK, RLIM, BCL6, ZNF664,
TRIM36, MCM7, ALAD, AVPI1, MGLL, PRCC, MTG1, SAMHD1, CTU1, ARSB, MAPK7, TTLL12, PGAP3, COQ4, PORCN, GGA3, OR2A4, EDEM2, STOX1, ABCF1, RPS6KA4, WIPI2, RNF144A, TOMM40, OPLAH,
TAF8, DDA1, INPPL1, ULBP2, PHETA1, SULT1A3, TMEM129, ULBP3, DELE1, COBLL1, ANAPC1, ARRB2, MMACHC, HCFC1, CTSC, TMEM201, FDXR, POLR2A, APOBEC3F, TMEM223, BRD2, SMPDL3B, PDCD11, SPAG17, CCDC88B,
SPRED2, AKT2, EMID1, PEX26, SEMA4B, ATAD3A, HSBP1L1, JAG2, DECR2, CTDSP1, FZD2, DDX12P, CBX4, EMSY, TMEM134, NPAS2, MTA2, ATRN, E2F1, AKAP1, TCF19, TRIB2, GPR137C, SLC25A30, SLC25A19,
NET1, TRIM62, PTK2B, TCFL5, GSTM4, SULT1A4, SLC22A10, RB1CC1, ADNP2, GTF2H4, MRTFA, WDR13, MCU, UBXN8, DDX43, GET4, TP53I11, EEF2K, SBF1, SLC39A7, APOBEC3H, BCKDK, NAA60, BAP1, TLCD2,
SYMPK, RPL39, U2AF2, ARHGEF1, EPOP, CDR2, ZFAND3, FKBP15, SPSB3, UTP14C, RPS2, SLC4A2, SPTY2D1, POLR2H, STX5, ULBP1, RPIA, SRCAP, SH3BP5L, DDX11L8, NUP85, ITPKA, REXO1, ATF5, ZMIZ2,
NOL6, CHAF1A, SULT1A2, DHX37, CLPB, MIDN, ORMDL3, EIF2AK4, GNPTAB, ZNF362, CCNE1, DAGLA, OTUD7B, FBRS, TFE3, MGRN1, DUS3L, RNF167, BICRA, SP1, SNRNP70, GFER, FAM168B, KCNMB3, GSTA3,
MEN1, UTP14A, OTC, ADD3, CCDC9, PRKDC, DMWD, GNPNAT1, PARP10, TRABD, DDX6, SULT1A1, PROSER1, ARHGEF19, TICAM1, ALDH7A1, NDST1, MPV17L, PCNX3, ARHGAP21, PABPC4, H2AC4, GRHPR, ARL8A, NAA10,
SHKBP1, NOC4L, DDX27, MAPKAPK3, KDM2A, NEK3, WIZ, VHL, RPUSD1, ENGASE, PPCDC, MRI1, PLEC, SLC35D2, GPRC5C, CACHD1
